GO term: mitochondrial intermembrane space chaperone complex
Species: Schizosaccharomyces pombe
Database: Gene Ontology annotations
Description: mitochondrial protein-containing complex localised in the mitochondrial inner membrane space that chaperones proteins to the TIM22 complex for insertion into the mitochondrial inner membrane.
Identifier: GO:0042719
Synonyms: small TIM complex
Parent terms: is a mitochondrial protein-containing complex; part of mitochondrial intermembrane space
Aspect: cellular component
Evidence codes: IBA biological aspect of ancestor; IEA electronic annotation; ISO sequence orthology

Genes annotated directly (4):
- tim13 (TIM22 inner membrane protein import complex subunit Tim13): part of, IBA; IEA
- tim9 (Tim9-Tim10 complex subunit Tim9): part of, ISO; IBA
- tim8 (TIM22 inner membrane protein import complex subunit Tim8): part of, ISO
- tim10 (Tim9-Tim10 complex subunit Tim10): part of, ISO
